Organism: Homo sapiens
Source: Harmonizome dataset InterPro Predicted Protein Domain Annotations
Set type: protein domain
Association: protein-protein domain associations by sequence similarity to domain signatures
Measurement: association by computational motif search

Genes (15):
- CA1 (carbonic anhydrase 1)
- CA6 (carbonic anhydrase 6)
- CA9 (carbonic anhydrase 9)
- CA4 (carbonic anhydrase 4)
- CA12 (carbonic anhydrase 12)
- CA14 (carbonic anhydrase 14)
- CA2 (carbonic anhydrase 2)
- CA13 (carbonic anhydrase 13)
- CA10 (carbonic anhydrase 10 (inactive))
- CA3 (carbonic anhydrase 3)
- CA8 (carbonic anhydrase 8 (inactive))
- CA5B (carbonic anhydrase 5B)
- CA5A (carbonic anhydrase 5A)
- CA7 (carbonic anhydrase 7)
- CA11 (carbonic anhydrase 11 (inactive))

Gene set: Carbonic anhydrase, alpha-class
Link: https://www.ebi.ac.uk/interpro/entry/IPR023561
